Mouse 300 CA3
Mus musculus, Enrichr library Allen Brain Atlas 10x scRNA 2021

Set type: marker genes of a cell type
Resource: https://portal.brain-map.org/

Up-regulated or higher (907):
Kri1 Ttc33 Zfp207 Lmtk3 Ndufaf4 Impa1 Tgfbr3 Kifbp Htt Rpp21 Sbf1 Zfp809 Cyfip1 Sacs Prpf4b Mmp24 Anp32e Gm11290 Glo1 Erp44 Arrb2 Ythdf1 Mtmr3 Dag1 Flot1
Pank3 Gna11 Herpud1 Cep170 Fnbp4 Ppp6r1 Fxr2 Snx13 E2f3 Tubg2 Tpst1 Epdr1 Zdhhc6 Commd6 Mrpl41 Rps6kl1 Bcl2l1 Vps13c Lrfn4 Lrrc55 Kdm4c Utp11 Psmd5 Josd1 Srp72
Tmem68 Ptpn9 Mtmr12 Brap Prrc2a Cdc27 Susd6 Brsk1 Trak2 Plekhj1 Snd1 Hnrnpl Dnajc17 Neu1 Polr3k Dnajc18 Gripap1 Dpm2 Spns2 Tceal6 Rexo2 Mettl15 Slc6a8 Parp8 Pdia6
Xbp1 Copg2 Ackr1 Bok Mrpl57 Otud4 Ermp1 Uhrf2 Prr14l Ap4s1 Rnf4 Ppp1r37 Ddhd1 Pfkfb2 Gps1 Txndc17 Pgrmc2 Tbc1d15 Csnk2a1 Sfswap Cfap418 Flnb Idh3g G3bp1 Ttc5
Letmd1 Myef2 Zswim8 Auh Pdcd7 Psme3 Cpt1c Sh3bp5 Iqsec3 Ankrd13b Tspan17 Lrp8 Ppp1r7 Lancl2 U2af2 Lrrc20 Psma3 Meis3 Spmip2 Elp2 Scarb2 Rgs11 Dnaaf10 Cdadc1 Gmeb1
Yme1l1 Ptov1 Ptpn11 Golph3 Arvcf Dr1 Acap3 Qsox2 P3h2 Cttn Grk2 Pigq Dpp8 Git1 Ube2j2 Ypel5 Marchf7 Srrt Garem1 Wapl Kcns2 Ubl4a Rchy1 Spata2l Cnpy2
Slc72a1 Fhl2 2610037D02Rik Zfhx2 Nsun2 Gpcpd1 Snta1 Tceal5 Sart3 Agpat1 Tecpr1 Dyrk1a Slc68a1 Ak4 Mrps18a Slmap Tmem14c Gpbp1 5031439G07Rik Mrpl48 Rpl31 Spry2 Ctns Myo9b Socs2
Bnip3 Syt12 Tbc1d10b Eno1 Cul5 Micu1 Sgta Dagla Crebzf 2900026A02Rik Glrx3 Bap1 Dalrd3 Znhit1 Tbc1d13 Kcmf1 D5Ertd579e Rab24 Arl5b Synrg Pabpc4 Entrep3 Praf2 Heatr3 Ddost
Acaa1a Mturn Kdm2b Napa Tmem151b Ccnl2 Parn Suclg1 Ccdc73 Ppp1r14c Med8 Smndc1 Pdia4 Safb2 Sec11c Psmc3 Prdm8 Pknox1 Map3k19 Sec61a1 Fgfr1 Spcs1 Pcdh8 Ilkap Mtf1
Gm8186 Mapk8ip1 Naa15 Snx1 Desi1 Med13 Prxl2b Sec63 Zdhhc7 Rasd2 Tmem8b Trps1 Ndst1 Ankrd29 Polr2i Crtc1 Med27 Vamp1 Cbx1 Mboat2 Cdkn1b Trpc4ap Naa38 Elavl1 Cops2
Asphd2 Sae1 Usp14 Gpc1 Arhgef17 Pfkfb3 Rps15a Arl6ip4 Sstr3 Nono Egln2 Mindy3 Pgam5 Ttl Cfap97 Tsc1 St3gal3 Rtf2 Cacul1 Scand1 Mrpl10 Ppp6r2 Cope Pnn Armcx3
Ap1g1 Ctdnep1 Traf3 Numbl Akirin1 Tnfrsf21 Lin7b Rasl10b Sap18 Ppfia3 Actr10 Rnf115 Arfgap1 Elp5 Dctn2 Fam13c Nt5c2 Gpbp1l1 Med25 Map2k2 Entpd7 Psmb4 Vps4b Stx16 Nck2
Ipo9 BC003331 Itpk1 Pdss2 Rps2 Nemf Rap1b Crls1 Gdpd1 Rnf44 Slc39a7 Tmem120b Zfp280d Trim41 Ppp2r2d Chmp5 Plekha1 Hnrnpul1 Prr14 Sh2b1 Ddx42 Timcc Cachd1 Rpl15 Nvl
Rerg Ccdc74a Tspan31 Cabp7 Manf Plek2 Fxyd1 Tmem147 Htatsf1 Med9 Dnajc15 Ptpn12 Agfg2 Zcchc14 Ipo11 B230217C12Rik Wscd1 Ndufv2 Lsm11 Slit1 Gm48166 Kctd3 Cnih1 Brd9 Ppp1r21
Larp4 P4ha1 Csnk2a2 Letm1 Kctd4 Asxl1 Ndufa3 Ap3b1 Mrpl4 Sfmbt1 Slc25a36 Aip Gid8 Tsc22d2 Rnf41 Tmed4 Slc25a42 Agrn Sec61b Lin7c Prmt1 Zfp445 Laptm4a Gtpbp1 Slc25a28
Zfp652 Mcl1 Irf2bpl Atpaf1 Cpeb1 Carmil2 Ndufb8 Krt10 Tug1 Strap Tpp2 Ppp4r2 Atf6 Ip6k2 Dmwd Tmem59l Metap1 Csnk2a1-ps3 Drg1 Zfp511 Cisd3 Ezh1 Lman2 Mkrn1 Tent4b
Cpm Nol4l Arnt Rcc1 Nbl1 Rapgef1 Rpl36al Prelid3a Ncaph2 Dazap2 Ints3 Sfxn3 Leng8 Zfp719 Uba2 Uba1 Srsf6 Palmd Mbd3 Camkk1 Zfp81 Plaa Gtf2a2 Adam11 Pgls Anapc16
Trp53inp2 Memo1 Kcnc3 D630045J12Rik GM26573 Kcna1 Zc3h12b Myo10 Faah Gpr68 Usf2 Phrf1 Paqr3 Sgk1 Ndufs7 Rtca Zfp788 Brip1os Map3k10 Nif3l1 Rab3ip Insig2 Galnt1 Aprt Rundc3b
Cystm1 Aup1 Gm45435 Tmem9 Rnf128 Tax1bp1 Ccnl1 Tfdp1 Kat7 Ltap1 Csnk1d Junb Noct Lypla2 Banf1 Sqle Setx Rgmb Ube2q2 Trappc10 Rwdd1 Bmi1 Grik4 Bax Smarca5
Arpc4 Dnlz Zfp560 Chd4 Togaram1 Vps52 Clk4 Psmb5 Dad1 Tceal3 Nkiras1 Cnnm2 Trappc2 Ddx10 Arih2 Rrp7a Siah1a Ube2v2 Stx6 Asb8 Ncoa6 Triap1 Tmub2 Gorasp2 Pcbp1
Chordc1 Wipi2 Hapln4 Wdr1 Tomm34 Cdc16 GM26745 Neurl1a Sbds Khsrp Dctn5 Coa5 Cox19 Sec16a Hspd1 Psmc6 Ube2i Carnmt1 Chst2 Src Foxk2 4930556J24Rik Dipk1a Rraga Vma21
Klhl22 Pole3 Zfp292 Tsc2 Mgat4a Lamtor4 Bcap29 Ythdf3 Tapt1 Ascc3 Borcs7 Pdlim7 Ncor2 Cntnap1 Paip1 Erg28 Rnf20 Tet3 Fmr1 Irak1 Brwd3 Nrf1 Fam20b Mgat4b Pfkl
Dgkd Nxf1 Polr2k Ipmk Gm9856 Vps53 Prr13 Ccser2 Man2c1 Dot1l Arl14ep Pip4k2c Smyd2 Fbxl5 Blmh Rgs2 Cdk11b Midn Pdia3 GM26518 Ubald1 Pfkm Iffo1 Rnf166 Per2
Tmem160 Bmpr1a Jtb Sf1 Ptgs2 Gm15478 Fbxl15 Bag4 Mbd1 Nr4a3 Zfp91 Dgke Flot2 Pi4k2a Prmt2 Fbxo36 Rnf182 Pwwp2a Zbtb35 Rpn1 Pnpla7 Tlcd2 Cpox Ptpn2 Tmem259
Rnf146 Dcun1d5 Cops8 Icam5 Gm48228 Dcaf11 Usp45 Cops7b Nol6 Stac2 Fer Upf3a Hsd17b7 Ddhd2 Mia3 Rpusd1 Ndufa9 Mfap3l Sdf2l1 Cd2bp2 Capns1 Rbbp7 B4galnt1 Dicer1 Mtln
Supt6 Rasa3 Cog5 Jsrp1 Gpr85 Ap2a1 Usp39 Lyst Psmd14 Mios Spryd3 Dhps Nectin3 Cacna2d4 Bbs5 Ifngr2 Ccdc85b Sec14l2 Limd2 Sarnp Etf1 Morc3 Kansl2 Lsm8 Ier3ip1
Gm42984 Pcgf6 Parp6 Cacng8 Nabp2 Enox2 Usp2 9530068E07Rik Cnot12 Arhgef25 Srr Foxn2 Zrsr2-ps1 Ampd2 Vdac3 Kbtbd11 Rev1 Wdtc1 Esd Lurap1l Gramd1a Mir670hg Ddx3y Pcgf3 Dixdc1
Grpel1 Ccdc92 Sh3glb2 Atp2b3 Ago1 Hdac2 Ubr5 Psmb6 Atg16l1 Errfi1 Isca1 Psenen Pank1 Tmem165 Cog4 Vcp Dpy19l3 Smad4 Ppp2r3a Gal3st3 Samd4b Zranb1 Nop53 Pcdh1 Uso1
Ehmt1 Krtcap2 Lman2l Emg1 Polr2j Fbxo34 Gdap2 Reps1 Pofut4 Anxa11 Srp19 Zcchc8 Bcor Mapk1ip1l Paqr9 Hnrnpm Chpt1 Cyp7b1 Paxbp1 Panx2 Cops7a Clip2 Ripor1 Ube2j1 Fxr1
Tial1 Morf4l1 Tmem63b Snrpd3 Cdc40 Akt1s1 Tada2b Ppp2r3c Nsmaf Tnk2 Pgap1 Arhgap39 Zfp609 Spindoc Dnaja4 Gm28153 Tbpl1 Pmm1 Sgsm2 Dclk2 Slk Eml4 Mpnd Sipa1l3 Tubb4b
Srxn1 Rsl24d1 Ap3b2 Panx1 Ankib1 Mlec Ric1 Zmiz2 Gcn1 Tmem198 Maz Wdr13 Lrrfip2 Mrps34 Gak Usp12 Ap3d1 Vps26c Eny2 Vbp1 Gm44151 Trnp1 Tmem250 Gpr45 Ccar1
Vps26b Med14 Ppp1r13b Acvr1 Ndufa1 Brd2 Hnrnph2 Dhdds Ist1 Cherp Rbm17 Smarcd3 Ube2d1 Rb1 Lrrn2 Nfkb1 Anapc4 Plekha3 Rnft1 Ythdc1 Snhg20 Ube2a Hsd17b12 U2surp Cop1
Stard7 Uxs1 Rfk 2310009B15Rik Ppfia4 Psen1 Prpf8 Atg4c Wdr59 Bod1l Bloc1s2 Aamdc Agap2 Jarid2 Wdr37 Usp5 Agpat3 Abhd17b GM44257 Atad3a Nip7 Kmt5a Cdk13 Gm27032 Camta2
Macroh2a1 Ube2z Mcts1 Rnf10 mt-Atp8 Kpnb1 Cpne6 Fnbp1 Gm10501 Abhd16a Wscd2 Usp19 Me1 Abl2 Ino80d Ephb1 Tsr1 Zdhhc13 Rasa2 Ndufb2 Fbxo45 Polr1c Ndufs8 Stim2 Nagk
Atp5mk Dvl1 Hectd2 Msmo1 Amfr Clec16a Gnb5 Orai2 Ppp6c Ptpn3 Ccdc186 CYHR1 Fasn Sugt1 Uvrag Arel1 Rasa1 Puf60 Sufu Cetn3 Usp7 Acsl6 Dstyk Kcnk1 Supt5
Eif2b5 Skida1 Bag6 Eif3b Poldip2 Ppib Dctn1 Agpat4 Eif4b Stx5a Ifrd1 Acsl5 Jpt1 H2bc27 Ggt7 Slc36a4 Sptb Srsf9 Fam220a Rab35 Aqp11 Dpf3 Rab5c Nr2c2ap Arfgap2
Prps1 Slc35f3 Ssb Gpt2 Plekhg5 GM26551

Down-regulated or lower (13):
- A230006K03Rik (RIKEN cDNA A230006K03 gene)
- Asic2 (acid-sensing ion channel 2)
- B230209E15Rik (RIKEN cDNA B230209E15 gene)
- Cit (citron)
- Dnm3 (dynamin 3)
- Frmd5 (FERM domain containing 5)
- Gria4 (glutamate receptor, ionotropic, AMPA4 (alpha 4))
- Kcnh7 (potassium voltage-gated channel, subfamily H (eag-related), member 7)
- Magi1 (membrane associated guanylate kinase, WW and PDZ domain containing 1)
- Ntm (neurotrimin)
- Tenm1 (teneurin transmembrane protein 1)
- Thrb (thyroid hormone receptor beta)
- Timp2 (tissue inhibitor of metalloproteinase 2)
